Organism: Homo sapiens
Source: Enrichr library Jensen COMPARTMENTS
Set type: proteins located in a subcellular compartment
Resource: http://compartments.jensenlab.org/

Genes (26):
ACO1, CD163, CD9, CRYAA, CYBRD1, FTH1, FTL, GLI1, GYPA, HAMP, HFE, HHIP, HHIPL2, HP, IREB2, MPO, MYC, MYOF, NRAS, RRM2, SERPINA1, SLC40A1, STUB1, TF, TFR2,
TFRC

Gene list: Intracellular ferritin complex
